Gene list: Tubular Aggregate Myopathy
Species: Homo sapiens
Database: Harmonizome dataset DisGeNET Gene-Disease Associations
Link: https://www.disgenet.org/browser/0/1/0/C0410207
Set type: disease
Association: gene-disease associations curated from genetic association studies
Measurement: genetic association by data aggregation from genome-wide association and other genetic association studies

Genes (64):
- ACTA1 (actin alpha 1, skeletal muscle)
- APOE (apolipoprotein E)
- ARHGDIA (Rho GDP dissociation inhibitor alpha)
- ARHGEF7 (Rho guanine nucleotide exchange factor 7)
- ASCC1 (activating signal cointegrator 1 complex subunit 1)
- AXL (AXL receptor tyrosine kinase)
- BBC3 (BCL2 binding component 3)
- BCL2 (BCL2 apoptosis regulator)
- BIN1 (bridging integrator 1)
- CASP3 (caspase 3)
- CASQ1 (calsequestrin 1)
- CCDC78 (coiled-coil domain containing 78)
- CCNE2 (cyclin E2)
- CD40 (CD40 molecule)
- CHD7 (chromodomain helicase DNA binding protein 7)
- CLEC10A (C-type lectin domain containing 10A)
- CUX1 (cut like homeobox 1)
- CXCR2 (C-X-C motif chemokine receptor 2)
- CYP19A1 (cytochrome P450 family 19 subfamily A member 1)
- CYP2D6 (cytochrome P450 family 2 subfamily D member 6 (gene/pseudogene))
- DNM2 (dynamin 2)
- EGFR (epidermal growth factor receptor)
- ESR1 (estrogen receptor 1)
- GAS6 (growth arrest specific 6)
- GATA1 (GATA binding protein 1)
- GFPT1 (glutamine--fructose-6-phosphate transaminase 1)
- GHR (growth hormone receptor)
- GOLM1 (golgi membrane protein 1)
- GPER1 (G protein-coupled estrogen receptor 1)
- HSPA5 (heat shock protein family A (Hsp70) member 5)
- IGF1 (insulin like growth factor 1)
- IGFBP1 (insulin like growth factor binding protein 1)
- IL6 (interleukin 6)
- INTU (inturned planar cell polarity protein)
- KISS1 (KiSS-1 metastasis suppressor)
- KISS1R (KISS1 receptor)
- LAMTOR5 (late endosomal/lysosomal adaptor, MAPK and MTOR activator 5)
- MERTK (MER proto-oncogene, tyrosine kinase)
- MMP9 (matrix metallopeptidase 9)
- MTM1 (myotubularin 1)
- MTMR14 (myotubularin related protein 14)
- MYH7 (myosin heavy chain 7)
- NDC80 (NDC80 kinetochore complex component)
- NFKB1 (nuclear factor kappa B subunit 1)
- NRIP1 (nuclear receptor interacting protein 1)
- ORAI1 (ORAI calcium release-activated calcium modulator 1)
- OVGP1 (oviductal glycoprotein 1)
- PCNA (proliferating cell nuclear antigen)
- PTPN11 (protein tyrosine phosphatase non-receptor type 11)
- RYR1 (ryanodine receptor 1)
- SELENON (selenoprotein N)
- SEMA3A (semaphorin 3A)
- SIRT3 (sirtuin 3)
- SIRT4 (sirtuin 4)
- STIM1 (stromal interaction molecule 1)
- TGFB1 (transforming growth factor beta 1)
- TNF (tumor necrosis factor)
- TPM2 (tropomyosin 2)
- TPM3 (tropomyosin 3)
- TYRO3 (TYRO3 protein tyrosine kinase)
- UCN3 (urocortin 3)
- VEGFA (vascular endothelial growth factor A)
- VIM (vimentin)
- ZEB1 (zinc finger E-box binding homeobox 1)
